Gene set: DG(20:5(5Z,8Z,11Z,14Z,17Z)/18:4(6Z,9Z,12Z,15Z)/0:0)
Species: Homo sapiens
Database: Harmonizome dataset HMDB Metabolites of Enzymes
Link: http://www.hmdb.ca/metabolites/HMDB07570
Set type: metabolite
Association: protein-metabolite associations by manual literature curation
Measurement: association by literature curation

Genes (120):
DGKK, DGKZ, PNLIPRP3, ROCK2, DEF8, RASSF5, MYO9A, MOGAT2, UNC13C, PLCD4, PNPLA4, PLEKHM1, DAGLA, PLEKHM3, UNC13B, VAV3, PLCB1, VAV1, PLPP3, KSR1, AWAT2, PRKCI, ARHGAP29, PLCD3, CDIPT,
MOGAT3, CDS2, PRKD2, RASSF1, PRKD3, PLPP2, ARHGEF28, CHN1, PLPP1, PLCB4, TNS2, PNLIPRP1, PLCZ1, TRPC6, MYO9B, CDS1, ARHGEF2, LIPC, RASGRP1, PRKCD, AWAT1, TRPC7, RASGRP3, GMIP, PRKCZ,
STAC, DGAT2L6, DGKE, ARAF, LIPE, RASGRP4, PNLIPRP2, CIT, PLCH2, AGK, DGKI, RAF1, PNPLA2, PLCE1, CEL, PLEKHM1P1, PLCH1, RASGRP2, LIPG, DAGLB, AKAP13, SGMS2, PCYT1A, PRKCE, SNTG1,
UNC13A, PRKD1, PGS1, PRKCB, DGKA, MOGAT1, PLCB3, SGMS1, PRKCG, DGKH, PRKCQ, DGKD, CDC42BPA, PLCB2, PNPLA3, ROCK1, RAPGEF2, VAV2, TRPC3, ARHGAP45, PLCD1, PITPNM1, PLCG2, STAC2, RACGAP1,
LPL, GAL3ST1, CDC42BPB, CHPT1, LIPF, CHN2, STAC3, DGAT2, PNLIP, KSR2, PRKCA, PRKCH, DGAT1, DGKB, PLCG1, BRAF, DGKQ, PDZD8, DGKG, CDC42BPG
